Gene set: DNA methylation-dependent heterochromatin formation
Species: Homo sapiens
Database: Harmonizome dataset GO Biological Process Annotations 2023
Description: Repression of transcription by methylation of DNA, leading to the formation of heterochromatin. (Gene Ontology, GO_0006346)
Link: http://amigo.geneontology.org/amigo/term/GO_0006346
Set type: biological process
Association: gene-biological process associations from curated gene annotations
Measurement: association by literature curation

Genes (12):
MBD3L2, MBD2, MBD3L5, MBD3L1, MBD3, HDAC1, HELLS, MBD3L4, TEX15, LOC729458, SIRT1, MBD3L3
